Organism: Homo sapiens
Source: Enrichr library CellMarker Augmented 2021
Set type: marker genes of a cell type
Resource: http://biocc.hrbmu.edu.cn/CellMarker/

Genes (101):
ACVR2B, ADCY2, ADCYAP1R1, ADGRL3, ASXL3, ATP1A2, ATXN3, B3GALT5, CADPS, CCKBR, CECR2, CER1, CFTR, CHST9, CNTNAP2, COL14A1, COL9A1, CRIPTO, CSRNP3, CXADR, CYYR1, DAB1, DCLK1, DENND2A, ESRRG,
FAT3, FBN3, FGFR2, FREM1, FRZB, GPM6B, GRIA4, GRID2, HEPH, HIF3A, HUNK, IGDCC3, INTU, ITGA9, KALRN, KDR, KIT, L1TD1, LGR5, LIN28A, LRRN1, LRRTM1, LSAMP, MAGI2, MEGF10,
MYCN, NANOG, NLGN4X, NRXN1, NYNRIN, OTX2, PBX1, PCDH19, PCYT1B, PLEKHA5, PLP1, PPP1R9A, PREX2, PROM1, PTPN5, PTPRD, PTPRZ1, RAB3C, RASL12, RGMA, RND2, ROBO2, RUNX1T1, SALL3, SEMA5B,
SEMA6A, SEMA6D, SFRP2, SHISA6, SHROOM4, SLC35F1, SLC7A3, SNCAIP, SORBS1, SORCS1, ST6GAL2, ST8SIA3, SULT1C4, TMEM132B, TMEM200C, TOX3, TRIL, TRIM2, TRIM71, UNC5D, VANGL2, WNK3, ZNF334, ZNF423, ZNF660,
ZNF663P

Set: Pancreatic Stem cell:Pancreas
